Disease: brachydactyly type A1D
Species: Rattus norvegicus
Database: Rat Genome Database disease ontology annotations
Description: A brachydactyly type A1 that has material basis in heterozygous mutation in the BMPR1B gene on chromosome 4q22.
Identifier: DOID:0110978
Synonyms: BDA1D; brachydactyly type A1, D
Parent terms: is a brachydactyly type A1; is a genetic disease
Evidence codes: ISO sequence orthology

Genes annotated directly (1):
- Bmpr1b (bone morphogenetic protein receptor type 1B): ISO from OMIM; ISO from ClinVar PMID:25741868
